Organism: Homo sapiens
Source: Harmonizome dataset DisGeNET Gene-Phenotype Associations
Set type: phenotype
Association: gene-phenotype associations curated from genetic association studies
Measurement: genetic association by data aggregation from genome-wide association and other genetic association studies

Genes (10):
KLK3, BGN, PGPEP1, BDNF, G6PD, AR, GPI, NGF, GUSB, ARIH1

Gene set: Urinary Symptoms
Link: https://www.disgenet.org/browser/0/1/0/C0426359
